ISONIAZID
Homo sapiens, DGIdb

Targets (9):
- ASTN2 (astrotactin 2): PharmGKB
- CYP1A2 (cytochrome P450 family 1 subfamily A member 2): DTC
- CYP2B6 (cytochrome P450 family 2 subfamily B member 6): PharmGKB
- CYP2C9 (cytochrome P450 family 2 subfamily C member 9): DTC
- CYP3A4 (cytochrome P450 family 3 subfamily A member 4): DTC
- DUX1 (double homeobox 1): PharmGKB
- HLA-B (major histocompatibility complex, class I, B): PharmGKB
- INHA (inhibin subunit alpha): inhibitor; ChEMBL
- NR1I2 (nuclear receptor subfamily 1 group I member 2): PharmGKB
